glomerular epithelium development
Homo sapiens, Harmonizome dataset GO Biological Process Annotations 2015

The process whose specific outcome is the progression of the glomerular epithelium over time, from its formation to the mature structure. The glomerular epithelium is an epithelial tissue that covers the outer surfaces of the glomerulus. The glomerular epithelium consists of both parietal and visceral epithelium. Metanephric glomerular parietal epithelial cells are specialized epithelial cells that form tight junctions as a barrier to protein transport. A metanephric glomerular visceral epithelial cell is a specialized epithelial cell that contains feet that interdigitate with the feet of other glomerular epithelial cells in the metanephros. (Gene Ontology, GO_0072010)

Link: http://amigo.geneontology.org/amigo/term/GO:0072010
Set type: biological process

Genes (4):
CD34, FOXC2, PDGFB, PECAM1
